Organism: Mus musculus
Source: Gene Ontology annotations
Aspect: biological process
Evidence codes: IDA direct assay; IEA electronic annotation; IMP mutant phenotype; ISO sequence orthology; ISS sequence or structural similarity

Genes annotated directly (6):
- Clip3 (CAP-GLY domain containing linker protein 3): involved in, ISS; IEA; ISO
- Exoc4 (exocyst complex component 4): involved in, ISO
- Josd1 (Josephin domain containing 1): acts upstream of or within, IDA PMID:23625928
- Selenon (selenoprotein N): acts upstream of or within, IMP PMID:32661288
- Serinc1 (serine incorporator 1): involved in, ISS; ISO
- Zfp750 (zinc finger protein 750): acts upstream of or within, IMP (occurs in cornified envelope) PMID:37115925

Further genes annotated to more specific terms (63):
- Nrxn1 (neurexin I)
- Chmp4b (charged multivesicular body protein 4B)
- Rftn1 (raftlin lipid raft linker 1)
- Chmp6 (charged multivesicular body protein 6)
- Reep3 (receptor accessory protein 3)
- Chmp5 (charged multivesicular body protein 5)
- Tlcd2 (TLC domain containing 2)
- Lrp4 (low density lipoprotein receptor-related protein 4)
- Nlgn2 (neuroligin 2)
- Ilk (integrin linked kinase)
- Casp14 (caspase 14)
- Brox (BRO1 domain and CAAX motif containing)
- Lemd3 (LEM domain containing 3)
- Pex16
- Magi2
- Chmp2b (charged multivesicular body protein 2B)
- Ankle2 (ankyrin repeat and LEM domain containing 2)
- Ephb2 (Eph receptor B2)
- Vps4b (vacuolar protein sorting 4B)
- Nlgn1 (neuroligin 1)
- Pacsin2 (protein kinase C and casein kinase substrate in neurons 2)
- Reep4 (receptor accessory protein 4)
- Nrxn2 (neurexin II)
- Chmp1b (charged multivesicular body protein 1B)
- Ank3 (ankyrin 3, epithelial)
- Col6a1 (collagen, type VI, alpha 1)
- Vps4a (vacuolar protein sorting 4A)
- Lrch4 (leucine-rich repeats and calponin homology (CH) domain containing 4)
- Emp2
- Stx2 (syntaxin 2)
- Ugcg (UDP-glucose ceramide glucosyltransferase)
- Tlcd1 (TLC domain containing 1)
- Clec2i (C-type lectin domain family 2, member i)
- Cav2 (caveolin 2)
- Mafb (MAF bZIP transcription factor B)
- Pex11a
- Cav1 (caveolin 1, caveolae protein)
- Chmp1a (charged multivesicular body protein 1A)
- Chmp7 (charged multivesicular body protein 7)
- Dmkn (dermokine)
- Hdac3 (histone deacetylase 3)
- Pten (phosphatase and tensin homolog)
- Ptprd (protein tyrosine phosphatase receptor type D)
- Chmp2a (charged multivesicular body protein 2A)
- Sptbn1 (spectrin beta, non-erythrocytic 1)
- Cav3 (caveolin 3)
- Il1rapl1 (interleukin 1 receptor accessory protein-like 1)
- S100a10 (S100 calcium binding protein A10 (calpactin))
- Nlgn4l (neuroligin 4-like)
- Anxa2 (annexin A2)
- Banf1 (BAF nuclear assembly factor 1)
- Chmp4c (charged multivesicular body protein 4C)
- Iqgap1 (IQ motif containing GTPase activating protein 1)
- Flot1 (flotillin 1)
- Cdh2 (cadherin 2)
- Psap (prosaposin)
- Pex19
- Nlgn3 (neuroligin 3)
- Pex3
- Chmp3 (charged multivesicular body protein 3)
- Spast (spastin)
- Lemd2 (LEM domain containing 2)
- Stx4a (syntaxin 4A (placental))

GO term: membrane biogenesis
A cellular process that results in the biosynthesis of constituent macromolecules, assembly, and arrangement of constituent parts of a membrane.
Identifier: GO:0044091
Parent terms: is a cellular component biogenesis
Child terms with annotated genes: peroxisome membrane biogenesis (4); membrane assembly (59)
